Organism: Rattus norvegicus
Source: Rat Genome Database disease ontology annotations
Evidence codes: ISO sequence orthology

Genes annotated directly (1):
- Sry (sex determining region Y): ISO from OMIM; ISO from ClinVar PMID:25741868

Disease: 46,XX sex reversal 1
A 46,XX sex reversal that has material basis in translocation of SRY onto the X chromosome.
Identifier: DOID:0111761
Synonyms: 46,XX GONADAL DYSGENESIS, COMPLETE, SRY-POSITIVE; 46,XX SEX REVERSAL, SRY-POSITIVE; SRXX1; SRY-positive XX male
Parent terms: is a X-linked dominant disease; is a 46,XX sex reversal; is a 46 XX gonadal dysgenesis
